Gene list: Mercuric Chloride
Species: Homo sapiens
Database: Harmonizome dataset CTD Gene-Chemical Interactions
Link: http://ctdbase.org/detail.go?type=chem&acc=D008627
Set type: chemical
Association: gene-chemical associations by manual literature curation
Measurement: association by literature curation

Genes (193):
ABCC1, ABCC2, ACTB, ADM, ADORA1, AGRN, AGT, AKT1, ALAD, ALB, ANXA5, APP, AQP1, AQP11, AQP3, AQP7, AQP8, AQP9, ARG2, ATF3, ATP1A1, B2M, BAD, BAX, BCHE,
BCL2, CASP3, CASP7, CASP8, CASP9, CAT, CBL, CCL11, CCL2, CCL3, CCL5, CCR1, CCR2, CCR5, CD22, CD28, CD55, CD86, CDC42, CEBPA, CEBPB, CHRNA3, CHRNA4, CHRNB1, CHRNB2,
CHRNB4, CHUK, CLIC4, CNTF, CRAT, CSF2, CSF3, CTH, CTSB, CXCL10, CXCL8, CXCR3, CYP1A1, CYP1A2, DCN, EDN1, EEF1G, EIF2AK2, ELOVL3, ELOVL6, EPHX2, EPO, ESR1, F3, FADD,
FAS, FBL, FCER2, FCGR2B, FN1, G6PD, GCLC, GJA1, GJB1, GJB2, GLRX, GSK3B, GSR, GSTA1, GSTA2, GSTM1, GSTP1, HAVCR1, HBEGF, HCK, HGF, HIF1A, HMOX1, HSD11B2, HSF1,
HSP90B1, HSPA5, HSPA9, HSPB1, ICAM1, IFNG, IGHG1, IL10, IL12A, IL12B, IL13, IL1A, IL1B, IL1RN, IL2, IL20, IL2RA, IL4, IL5, IL6, ITGA4, JAK1, JAK2, JUN, KCNK3,
KYAT1, LEP, LMNB1, MAP3K5, MAPK1, MAPK14, MAPK3, MAPK8, MAPK9, MAPT, NFE2L2, NFKB1, NFKBIA, NOS1, NOS2, NOS3, NPHS1, NQO1, NR3C1, P2RX2, PARP1, PGR, PKM, PLN, PPARG,
PTGS2, RAC1, RAPGEF1, RELA, RHOA, SCNN1A, SCNN1B, SCNN1G, SERPINE1, SLC12A1, SLC12A3, SLC13A2, SLC22A2, SLC22A8, SLC22A9, SLC2A2, SLC2A4, SLC3A2, SLC9A3, SOD1, SOD2, SOD3, SPP1, STAT1, STAT3,
STAT6, SYK, TAC1, TF, TFRC, TGFA, TGFB1, THBS1, THY1, TNF, TNFRSF4, TRPC4, TRPC5, TXN, TXN2, TXNRD1, TXNRD2, VCAM1
